Organism: Candida albicans SC5314
Source: Candida Genome Database phenotype annotations

Genes whose perturbation gives this phenotype (1):
- PEF1: null, homozygous diploid, classical genetics PMID:41920808

Phenotype: resistance to chemicals: decreased (ethylene glycol bis(2-aminoethyl)tetraacetic acid)
Parent terms: is a resistance to chemicals: decreased
